Crinia riparia: curated Gene Ontology annotations
Source: UniProt-GOA
Evidence codes: IDA direct assay; ISS sequence or structural similarity

defense response to Gram-positive bacterium (biological process, GO:0050830)
- P86127 (Riparin-2.1): involved in, IDA PMID:18601958

negative regulation of nitric-oxide synthase activity (biological process, GO:0051001)
- P86128 (Signiferin-3.1): involved in, IDA PMID:18601958

positive regulation of leukocyte proliferation (biological process, GO:0070665)
- P86125 (Riparin-1.2): involved in, IDA PMID:18601958
- P86124 (Riparin-1.1): involved in, IDA PMID:18601958

extracellular region (cellular component, GO:0005576)
- P86125: located in, IDA PMID:16470724
- P86127: located in, IDA PMID:16470724
- P86126 (Riparin-1.3): located in, IDA PMID:16470724
- A6MWS9 (Riparin-1.5 acid): located in, IDA PMID:16470724
- P86128: located in, IDA PMID:16470724
- P86124: located in, IDA PMID:16470724
- P86129 (Riparin-5.1): located in, IDA PMID:16470724
- A6MWS8 (Riparin-1.6): located in, ISS
- A6MWS7 (Riparin-1.4): located in, IDA PMID:16470724
